# interleukin-9-mediated signaling pathway

Organism: Homo sapiens
Source: Harmonizome dataset GO Biological Process Annotations 2025
Set type: biological process
Association: gene-biological process associations from curated gene annotations
Measurement: association by literature curation

A series of molecular signals initiated by the binding of interleukin-9 to a receptor on the surface of a cell, and ending with regulation of a downstream cellular process, e.g. transcription. (Gene Ontology, GO_0038113)

Genes (8):
IL2RG, IL9, IL9R, JAK1, JAK3, STAT1, STAT3, STAT5A

Link: http://amigo.geneontology.org/amigo/term/GO:0038113
